GO term: troponin C binding
Species: Caenorhabditis elegans
Database: Gene Ontology annotations
Description: Binding to troponin C, the calcium-binding subunit of the troponin complex.
Identifier: GO:0030172
Parent terms: is a cytoskeletal protein binding
Aspect: molecular function
Evidence codes: IBA biological aspect of ancestor; IEA electronic annotation; IPI physical interaction

Genes annotated directly (4):
- tni-1 (Troponin I 1): enables, IPI with pat-10 PMID:15743415; IPI with tnc-2 PMID:15743415; IBA; IEA
- tni-3 (Troponin I 3): enables, IPI with pat-10 PMID:15743415; IPI with tnc-2 PMID:15743415; IBA; IEA
- tni-4 (Troponin I 4): enables, IPI with tnc-2 PMID:15743415; IBA; IEA
- unc-27 (Troponin I 2): enables, IPI with pat-10 PMID:15743415; IPI with tnc-2 PMID:15743415; IBA; IEA
